Organism: Homo sapiens
Source: Harmonizome dataset DISEASES Text-mining Gene-Disease Association Evidence Scores 2025
Set type: disease
Association: gene-disease associations from automated text-mining of biomedical literature
Measurement: association by text-mining

Genes (131):
MECP2, CDKL5, FOXG1, HTR2A, STXBP1, HTR1A, IQSEC2, WDR45, TAC1, SLC6A4, HCRT, REM2, COMT, MAOB, DRD2, HTR2C, MAOA, AMY1B, SLC18A2, TMEM37, BDNF, ANKK1, ATP12A, ATP4A, ACTN3,
RNLS, VPS13A, LAPTM4A, POMC, BTBD9, SLC6A3, DRD1, IL1B, MEF2C, TRIM32, DRD3, DRD5, TNFSF11, REM1, TMEM131, IL6, CYP2D6, CKM, UBE3A, SHANK3, CKMT1B, CKB, MBD5, CKMT2, OPN1MW2,
TNF, SNAP25, LRTOMT, EMG1, GRIN2B, NTNG2, NOXA1, DRGX, HTR1B, SCN1A, PISD, ZNF674, IL1A, SLC6A2, CRP, SLC6A1, PRNP, FOS, LRRC75B, INS, BMP2, KNG1, RRAD, IGF1, ALB,
GARNL3, RAI1, SCN2A, FMR1, C22orf15, OXT, NPIPA5, UNC80, RIMBP2, CAPS2, TH, DNAH12, TMEM161B, PEPD, TRPV1, SKOR1, SHROOM4, GHRL, CHGA, MYO3B, NGF, SLC9A6, NPIPB11, SATB2, SPINK7,
ADAM23, GNAL, AVP, SLC9A7, PER3, TNFRSF11B, LHFPL6, KLF7, NTNG1, GABRG3, LANCL1, RSPH4A, TAAR1, KCNT2, THAP1, HTR2B, CNTNAP2, NPIPA2, CPOX, GABRB2, CYP1A2, GABRD, TAAR9, RAB39B, ANKRD33,
PMCH, TMEM11, NTRK2, CCDC144A, BGLAP, GABRB3

Gene set: Bruxism
A sleep disorder that involves involuntarily grinding or clenching of the teeth while sleeping. (Human Disease Ontology, DOID_2846)
